Organism: Xenopus tropicalis
Source: Alliance of Genome Resources disease annotations
Evidence codes: IEA electronic annotation

Associated genes (1):
- pthlh (parathyroid hormone-like hormone): implicated via orthology, IEA based on PTHLH (Hsa)

Disease: brachydactyly type E2
A characterized byautosomal dominant inheritance of short stature, tooth abnormalities, and short metacarpals and metatarsals that has material basis in heterozygous mutation in the PTHLH gene on chromosome 12p.
Identifier: DOID:0110976
Synonyms: BDE2; PTHLH-RELATED CONDITION
Parent terms: is a genetic disease; is a Congenital Foot Deformities; is a Congenital Hand Deformities; is a Growth Disorders; is a Brachydactyly, Type E
